Gene list: Loss of Function of SMAD4 in Cancer
Species: Homo sapiens
Database: Harmonizome dataset Reactome Pathways 2014
Link: http://www.reactome.org/PathwayBrowser/#/R-HSA-3304347
Set type: pathway

Genes (70):
ARHGEF18, BAMBI, CBL, CCNC, CCNT1, CCNT2, CDK8, CDK9, CDKN2B, CGN, E2F4, E2F5, F11R, FKBP1A, FURIN, HDAC1, JUNB, MEN1, MTMR4, MYC, NCOR1, NCOR2, NEDD4L, NEDD8, PARD3,
PARD6A, PARP1, PMEPA1, PPM1A, PPP1CA, PPP1CB, PPP1CC, PPP1R15A, PRKCZ, RBL1, RHOA, RNF111, RPS27A, SERPINE1, SKI, SKIL, SMAD2, SMAD3, SMAD4, SMAD7, SMURF1, SMURF2, SP1, STRAP, STUB1,
TFDP1, TFDP2, TGFB1, TGFBR1, TGFBR2, TGIF1, TGIF2, TRIM33, UBA52, UBB, UBC, UBE2D1, UBE2D3, UBE2M, UCHL5, USP15, USP9X, WWTR1, XPO1, ZFYVE9
